Set: RHOF
Species: Homo sapiens
Database: Harmonizome dataset Pathway Commons Protein-Protein Interactions
Description: ras homolog family member F (in filopodia).  (NCBI Entrez Gene Database, 54509)
Link: http://www.ncbi.nlm.nih.gov/gene/54509
Set type: interacting protein
Association: protein-protein associations from low-throughput or high-throughput protein-protein interaction data
Measurement: association by data aggregation

Genes (553):
A2M, ABI1, ABR, ACAP2, ACSF2, ADRM1, AGK, AKAP13, ANAPC7, ANKFY1, ANXA6, ANXA9, AP1S1, AP2A1, AP2A2, AP2B1, AP2M1, AP3B1, AP3D1, AP3M1, AP3S1, APPL2, ARAF, ARAP1, ARAP2,
ARAP3, ARCN1, ARF6, ARFGEF1, ARFGEF2, ARFRP1, ARHGAP1, ARHGAP11A, ARHGAP11B, ARHGAP12, ARHGAP15, ARHGAP17, ARHGAP18, ARHGAP19, ARHGAP20, ARHGAP22, ARHGAP23, ARHGAP24, ARHGAP25, ARHGAP26, ARHGAP28, ARHGAP29, ARHGAP30, ARHGAP31, ARHGAP33,
ARHGAP35, ARHGAP36, ARHGAP39, ARHGAP4, ARHGAP40, ARHGAP44, ARHGAP45, ARHGAP5, ARHGAP6, ARHGAP8, ARHGAP9, ARHGEF1, ARHGEF10L, ARHGEF11, ARHGEF12, ARHGEF16, ARHGEF17, ARHGEF18, ARHGEF2, ARHGEF26, ARHGEF3, ARHGEF4, ARHGEF6, ARHGEF7, ARHGEF9,
ARL15, ARL2, ARL5A, ARL6IP1, ARL8B, ATG3, ATP6V0C, ATP6V1A, ATP6V1B2, ATP6V1C2, ATP6V1D, ATP6V1E1, ATP6V1H, ATR, BAIAP2, BCAP31, BCR, BIN1, BLOC1S1, BLOC1S2, BLOC1S4, BNIP1, CAB39, CALM1, CALR,
CASK, CDC23, CDC42, CDC42BPB, CDC42BPG, CDC42SE2, CDIPT, CDK1, CDK11A, CDK5, CHEK1, CHMP6, CHN1, CHN2, CHP1, CIB1, CISD2, CKAP5, CLASP2, CLCN7, CLN5, CLPB, CLTA, COG3, COG4,
COG5, COPB1, COPB2, COPE, COPZ1, CPLX1, CSNK1D, CSNK2A2, CTSA, CUX1, DCTN2, DEPDC1B, DEPDC7, DGKQ, DIAPH1, DLC1, DNM1L, DOCK1, DOCK5, DOP1B, DTNBP1, DUSP3, DYNC1I2, DYNC1LI1, DYNC1LI2,
DYNLL1, DYNLRB1, ECSIT, ECT2, EGFR, EHD1, EHD4, ELAVL1, ELMO3, EPB41L2, EPB41L5, EPHB2, ERBB3, ERBIN, ERGIC1, ERGIC2, ERLIN2, EXOC1, EXOC2, EXOC3, EXOC4, EXOC5, EXOC6, EXOC7, EXOC8,
EXPH5, FAM13A, FAM13B, FERMT1, FGD1, FGD2, FGD3, FGD4, FIG4, FLII, FNBP1L, GADD45GIP1, GALC, GAPVD1, GBA1, GBF1, GDI2, GM2A, GMIP, GNA11, GNAQ, GOLGA7, GOLIM4, GOLPH3, GOLPH3L,
GOLT1B, GOPC, GOSR1, GOSR2, GPRC5A, GRTP1, GSK3B, GTPBP1, HAUS1, HAUS3, HAX1, HGS, HIP1, HIP1R, HLA-B, HOOK1, HOOK2, HTT, ILK, INPP5B, IRF9, IST1, ITPK1, ITSN1, JAK1,
KALRN, KHDRBS1, KIF11, KIF5B, KLC1, KLC2, KLC4, KNTC1, LAMP1, LAMP2, LAMTOR3, LANCL1, LEMD3, LIN7C, LRBA, LSG1, LYN, MAD2L1, MAP1S, MAP2K2, MAP2K3, MAP2K4, MAPK1, MAPK13, MAPK14,
MAPK3, MAPK8, MAPKAPK2, MCF2, MCF2L, MCM2, MOB1B, MON2, MOSPD2, MTOR, MVB12A, MVP, MYO6, MYO9B, MYOF, NAAA, NAGLU, NAPA, NAPG, NCAPG, NCSTN, NEDD1, NEK6, NEK9, NET1,
NEU1, NF1, NF2, NGEF, NIBAN2, NKIRAS2, NRAS, NSF, NUDC, OBSCN, OCRL, OPHN1, OSBP, OSBPL11, OSBPL3, OSBPL8, OXSR1, PACSIN2, PCTP, PCYOX1, PDCD4, PDS5A, PDS5B, PDZD8, PGAM5,
PHLDA2, PHLDA3, PICK1, PIK3R1, PIK3R2, PIK3R4, PITPNA, PITPNM1, PLA2G4A, PLEK2, PLEKHA1, PLEKHF2, PLEKHG2, PLEKHG5, PLIN3, PMF1, PPM1B, PPP1CA, PPP2R1B, PPP2R2A, PPT1, PRKAA1, PRKAB1, PRKAG1, PRKAR2A,
PRKDC, PSAP, PSEN1, PTK2, PTK2B, PTP4A1, PTPN1, PTPN6, PTPN9, RAB13, RAB18, RAB1A, RAB1B, RAB20, RAB21, RAB25, RAB2A, RAB35, RAB3GAP2, RAB43, RAB5A, RAB5B, RAB7A, RAB8A, RAB9A,
RABL2A, RAC1, RACGAP1, RALA, RALB, RALBP1, RANBP1, RANGAP1, RAP1A, RAP1GDS1, RAP2B, RASGRF2, RB1, RBX1, REPS1, RHEB, RHOA, RHOG, RHOT1, RHOT2, RIC8A, RIN1, RINT1, RMND1, ROCK1,
RPS6KA1, RPS6KA3, RPS6KA4, RPS6KA5, RRAS, RRAS2, RSU1, RUFY1, SACM1L, SCAMP1, SCAMP2, SCAMP3, SCAMP4, SCARB2, SCFD2, SCYL1, SDF4, SEC22B, SEC31A, SEC61A1, SEC61B, SEC61G, SEL1L, SELENBP1, SEPTIN10,
SEPTIN11, SEPTIN2, SEPTIN7, SEPTIN8, SEPTIN9, SFT2D2, SGK3, SH2D3A, SH3BP1, SH3GL2, SH3GLB1, SH3GLB2, SHD, SIGMAR1, SKP1, SLC30A9, SMAD2, SMAD4, SMC1A, SMC3, SMC4, SNAP23, SNAP29, SNAPIN, SNF8,
SNTB2, SNX1, SNX12, SNX13, SNX14, SNX15, SNX17, SNX2, SNX27, SNX3, SNX4, SNX5, SNX6, SNX7, SNX8, SNX9, SOS1, SOS2, SPC25, SRGAP1, SRGAP2, SRGAP3, STAM, STARD13, STARD7,
STARD8, STAT1, STAT3, STAT5A, STAT5B, STAT6, STEAP3, STK38, STK39, STOML2, STX12, STX17, STX18, STX3, STX4, STX5, STX7, STXBP2, STXBP3, SYDE1, SYDE2, SYK, SYNJ2BP, TAGAP, TAGLN2,
TAOK1, TAOK3, TAP1, TAP2, TBC1D1, TBC1D10B, TBC1D15, TBC1D17, TBC1D4, TBC1D9B, TELO2, TGFBRAP1, TIAM1, TIAM2, TJP2, TLN1, TM9SF1, TMED1, TNFAIP8, TNK1, TRAPPC3, TRAPPC4, TRAPPC5, TRIM28, TRIO,
TRIP10, TSC1, TSG101, TTC19, TTI1, TUBGCP2, TXLNA, UBC, UNC93B1, URGCP, USE1, USO1, USP9X, VAC14, VAMP3, VAPA, VAPB, VASP, VAV1, VAV2, VAV3, VPS11, VPS16, VPS18, VPS25,
VPS26A, VPS28, VPS29, VPS33A, VPS33B, VPS35, VPS36, VPS37B, VPS39, VPS45, VPS51, VPS52, VRK1, VTA1, WASH2P, WASHC4, WASHC5, WDFY1, WDFY3, WLS, XPO4, XPO7, XPOT, YIF1A, YKT6,
ZFPL1, ZW10, ZWILCH
